# response to gravity

Organism: Rattus norvegicus
Source: Gene Ontology annotations
Aspect: biological process
Evidence codes: IDA direct assay; IEP expression pattern; ISO sequence orthology

Any process that results in a change in state or activity of a cell or an organism (in terms of movement, secretion, enzyme production, gene expression, etc.) as a result of a gravitational stimulus.

Genes annotated directly (21):
- Acan (aggrecan): involved in, IEP PMID:18245988
- Acsl6 (acyl-CoA synthetase long-chain family member 6): involved in, IEP PMID:16848632
- Bglap (bone gamma-carboxyglutamate protein): involved in, IEP PMID:19774112
- Cblb (Cbl proto-oncogene B): involved in, IEP PMID:14715702
- Ccng1 (cyclin G1): involved in, IEP PMID:14638460
- Cycs (cytochrome c, somatic): involved in, IEP PMID:25928980
- Fabp4 (fatty acid binding protein 4): involved in, IEP PMID:14638460
- Fos (Fos proto-oncogene, AP-1 transcription factor subunit): involved in, IEP PMID:17274184
- Fosl1 (FOS like 1, AP-1 transcription factor subunit): involved in, IEP PMID:17274184
- Ghr (growth hormone receptor): involved in, IEP PMID:14638460
- Hrh1 (histamine receptor H 1): involved in, IEP PMID:18607976
- Kras (KRAS proto-oncogene, GTPase): involved in, IEP PMID:14638460
- Mir223 (microRNA 223): involved in, IEP PMID:28642576
- Mstn (myostatin): involved in, IEP PMID:11115768
- Myh4 (myosin heavy chain 4): involved in, IEP PMID:16179485
- Myog (myogenin): involved in, IEP PMID:11960943
- Nox3 (NADPH oxidase 3): acts upstream of or within, ISO
- Pkm (pyruvate kinase M1/2): involved in, IEP PMID:12165359
- Plcg1 (phospholipase C, gamma 1): involved in, IEP PMID:17404041
- Sparc (secreted protein acidic and cysteine rich): involved in, IEP PMID:17384275
- Stx1a (syntaxin 1A): involved in, IDA PMID:15076716

Further genes annotated to more specific terms (3):
Otop1, Serpine1, Ptafr

Identifier: GO:0009629
Synonyms: response to gravitational stimulus
Parent terms: is a response to abiotic stimulus
Child terms with annotated genes: detection of gravity (2); cellular response to gravity (2)
